# GOBP_VIRAL_TRANSLATION

Organism: Homo sapiens
Source: MSigDB 2026.2.Hs, GO biological process

viral translation

Members (18):
MCTS1, EIF3D, EIF3F, EIF2AK4, SHFL, EIF3B, PCBP2, EIF3L, EIF3A, EIF3G, EIF2D, CSDE1, PTBP1, SSB, DENR, ATG12, ATG5, IFIT1

Exact source: GO:0019081
